Organism: Homo sapiens
Source: MSigDB 2026.2.Hs, GO biological process

Members (11):
- SLC25A15 (solute carrier family 25 member 15)
- SLC25A2 (solute carrier family 25 member 2)
- SLC25A29 (solute carrier family 25 member 29)
- SLC66A1 (solute carrier family 66 member 1)
- SLC66A1LP (solute carrier family 66 member 1 like, pseudogene)
- SLC7A1 (solute carrier family 7 member 1)
- SLC7A2 (solute carrier family 7 member 2)
- SLC7A3 (solute carrier family 7 member 3)
- SLC7A6 (solute carrier family 7 member 6)
- SLC7A9 (solute carrier family 7 member 9)
- TMEM44 (transmembrane protein 44)

Set: GOBP_L_LYSINE_TRANSMEMBRANE_TRANSPORT
L-lysine transmembrane transport
Exact source: GO:1903401
